Organism: Bos taurus
Source: Gene Ontology annotations
Aspect: molecular function
Evidence codes: IEA electronic annotation

Genes annotated directly (1):
- UPP2: enables, IEA

Further genes annotated to more specific terms (1):
UPP1

GO term: pyrimidine-nucleoside phosphorylase activity
Catalysis of the reaction: pyrimidine nucleoside + phosphate = pyrimidine + alpha-D-ribose 1-phosphate.
Identifier: GO:0016154
Parent terms: is a pentosyltransferase activity
Child terms with annotated genes: uridine phosphorylase activity (2); thymidine phosphorylase activity (1); deoxyuridine phosphorylase activity (1)
